Organism: Mus musculus
Source: Enrichr library MGI Mammalian Phenotype Level 4 2024
Set type: genes associated with a phenotype
Resource: http://www.informatics.jax.org/

Genes (39):
- Adrb2 (adrenergic receptor, beta 2)
- Atf6 (activating transcription factor 6)
- Cacna1f (calcium channel, voltage-dependent, alpha 1F subunit)
- Cep250 (centrosomal protein 250)
- Cerkl (ceramide kinase-like)
- Cfap418 (cilia and flagella associated protein 418)
- Cnga1 (cyclic nucleotide gated channel alpha 1)
- Crx (cone-rod homeobox)
- Cyp4v3 (cytochrome P450, family 4, subfamily v, polypeptide 3)
- Fam161a (family with sequence similarity 161, member A)
- Grk1 (G protein-coupled receptor kinase 1)
- Grm1 (glutamate receptor, metabotropic 1)
- Hsp90aa1 (heat shock protein 90, alpha (cytosolic), class A member 1)
- Nrl (neural retina leucine zipper gene)
- Lpcat1 (lysophosphatidylcholine acyltransferase 1)
- Mef2d (myocyte enhancer factor 2D)
- Mfrp (membrane frizzled-related protein)
- Mtnr1a (melatonin receptor 1A)
- Myo7a (myosin VIIA)
- Pcare (photoreceptor cilium actin regulator)
- Pcdh15 (protocadherin 15)
- Pde6a (phosphodiesterase 6A, cGMP-specific, rod, alpha)
- Prom1 (prominin 1)
- Prph2 (peripherin 2)
- Reep6 (receptor accessory protein 6)
- Rpgrip1 (retinitis pigmentosa GTPase regulator interacting protein 1)
- Rs1 (retinoschisis (X-linked, juvenile) 1 (human))
- Sdccag8 (serologically defined colon cancer antigen 8)
- Sirt6 (sirtuin 6)
- Slc1a3 (solute carrier family 1 (glial high affinity glutamate transporter), member 3)
- Slc1a7 (solute carrier family 1 (glutamate transporter), member 7)
- Slc4a5 (solute carrier family 4, sodium bicarbonate cotransporter, member 5)
- Rp2 (retinitis pigmentosa 2 homolog)
- Stra6 (stimulated by retinoic acid gene 6)
- Tmem218 (transmembrane protein 218)
- Trpm1 (transient receptor potential cation channel, subfamily M, member 1)
- Tub (TUB bipartite transcription factor)
- Ush1c (USH1 protein network component harmonin)
- Yap1 (yes-associated protein 1)

Set: Abnormal Electroretinogram Waveform Feature MP:0012029
